gamma-delta T cell differentiation
Sus scrofa, Gene Ontology annotations

The process in which a relatively unspecialized hemopoietic cell acquires specialized features of a gamma-delta T cell. A gamma-delta T cell is a T cell that expresses a gamma-delta T cell receptor complex.

Identifier: GO:0042492
Synonyms: gamma-delta T lymphocyte differentiation; gamma-delta T-cell differentiation; gamma-delta T-lymphocyte differentiation
Parent terms: is a T cell differentiation; is a gamma-delta T cell activation
Child terms with annotated genes: gamma-delta T cell lineage commitment (1)
Aspect: biological process
Evidence codes: IEA electronic annotation

Genes annotated directly (1):
- JAG2 (jagged canonical Notch ligand 2): involved in, IEA

Further genes annotated to more specific terms (1):
SCART1
